Organism: Canis lupus familiaris
Source: Gene Ontology annotations
Aspect: biological process
Evidence codes: IBA biological aspect of ancestor; IEA electronic annotation

Genes annotated directly (4):
- UBR1 (ubiquitin protein ligase E3 component n-recognin 1): involved in, IEA; IBA
- UBR2 (ubiquitin protein ligase E3 component n-recognin 2): involved in, IEA; IBA
- UBR3 (ubiquitin protein ligase E3 component n-recognin 3): involved in, IEA; IBA
- UBR4 (ubiquitin protein ligase E3 component n-recognin 4): involved in, IBA; IEA

GO term: ubiquitin-dependent protein catabolic process via the N-end rule pathway
The chemical reactions and pathways resulting in the breakdown of a protein or peptide covalently tagged with ubiquitin, via the N-end rule pathway. In the N-end rule pathway, destabilizing N-terminal residues (N-degrons) in substrates are recognized by E3 ligases (N-recognins), whereupon the substrates are linked to ubiquitin and then delivered to the proteasome for degradation.
Identifier: GO:0071596
Synonyms: ubiquitin-dependent protein breakdown via the N-end rule pathway; ubiquitin-dependent protein catabolism via the N-end rule pathway; ubiquitin-dependent protein degradation via the N-end rule pathway
Parent terms: is a proteasome-mediated ubiquitin-dependent protein catabolic process
